# RYBP

Organism: Homo sapiens
Source: miEAA, TransmiR Transcription factors precursor

microRNAs (6):
- hsa-mir-3648-2
- hsa-mir-4295
- hsa-mir-10396a
- hsa-mir-663a
- hsa-mir-6766
- hsa-mir-4485
